GO term: inward rectifying potassium channel
Species: Gallus gallus
Database: Gene Ontology annotations
Description: A protein complex that comprises four pore-forming (Kir6.x) and four regulatory sulphonylurea receptor (SURx) subunits and forms a transmembrane channel through which ions may pass. The opening and closing of the channel is regulated by ATP: binding of ATP to the Kir6.x subunit inhibits channel activity, whereas binding of Mg2+-complexed ATP or ADP to the SURx subunit stimulates channel activity.
Identifier: GO:0008282
Synonyms: ATP-sensitive potassium channel complex; inward rectifying K+ channel
Parent terms: is a potassium channel complex; is a plasma membrane protein complex
Aspect: cellular component
Evidence codes: IEA electronic annotation

Genes annotated directly (3):
- ABCC8 (ATP binding cassette subfamily C member 8): part of, IEA
- KCNJ8 (Potassium inwardly rectifying channel subfamily J member 8): part of, IEA
- KCNJ11 (potassium inwardly rectifying channel subfamily J member 11): part of, IEA
